Organism: Mus musculus
Source: Mouse Genome Informatics, Mammalian Phenotype annotations of single-gene genotypes

Genes whose perturbation gives this phenotype (2):
- Fgfr3 (fibroblast growth factor receptor 3): Fgfr3<tm1.1Iwa>/Fgfr3<+> PMID:11406607
- Enpp1 (ectonucleotide pyrophosphatase/phosphodiesterase 1): Enpp1<ttw>/Enpp1<ttw> PMID:7344126

Further genes annotated to more specific terms (18):
Shh, Col2a1, Comp, Spin4, Pthlh, Hspg2, Pbx1, Col9a1, Sostdc1, Gpc6, Kdm6b, Matn3, Tns3, Cant1, Wdr4, Scube2, Nudt7, Ihh

Phenotype: abnormal chondrocyte proliferation
any anomaly in multiplication or reproduction of chondrocytes by cell division, resulting in the expansion of their population
Identifier: MP:0014099
Synonyms: abnormal cartilage cell proliferation; abnormal chondrocyte cell proliferation
Parent terms: is a abnormal cell proliferation; is a abnormal chondrocyte physiology
Child terms with annotated genes: increased chondrocyte proliferation (4); decreased chondrocyte proliferation (16)
